Organism: Homo sapiens
Source: miEAA, GO Annotations indirect mature

microRNAs (106):
hsa-miR-106a-5p, hsa-miR-10a-5p, hsa-miR-122-5p, hsa-miR-1233-5p, hsa-miR-124-3p, hsa-miR-1273h-5p, hsa-miR-130a-3p, hsa-miR-137-3p, hsa-miR-141-3p, hsa-miR-142-5p, hsa-miR-144-3p, hsa-miR-145-5p, hsa-miR-146a-5p, hsa-miR-148a-3p, hsa-miR-149-3p, hsa-miR-153-5p, hsa-miR-155-3p, hsa-miR-15b-5p, hsa-miR-16-5p, hsa-miR-17-5p, hsa-miR-185-5p, hsa-miR-186-5p, hsa-miR-193a-3p, hsa-miR-199a-5p, hsa-miR-19b-3p,
hsa-miR-200a-3p, hsa-miR-21-5p, hsa-miR-211-5p, hsa-miR-23a-5p, hsa-miR-23b-5p, hsa-miR-24-3p, hsa-miR-29a-3p, hsa-miR-29b-1-5p, hsa-miR-29b-3p, hsa-miR-30b-3p, hsa-miR-30c-1-3p, hsa-miR-30c-2-3p, hsa-miR-3122, hsa-miR-3178, hsa-miR-324-3p, hsa-miR-324-5p, hsa-miR-331-3p, hsa-miR-335-5p, hsa-miR-3661, hsa-miR-3679-3p, hsa-miR-3689a-3p, hsa-miR-3689b-3p, hsa-miR-3689c, hsa-miR-3690, hsa-miR-375-3p,
hsa-miR-378a-3p, hsa-miR-378b, hsa-miR-378c, hsa-miR-378d, hsa-miR-378e, hsa-miR-378f, hsa-miR-378h, hsa-miR-378i, hsa-miR-383-3p, hsa-miR-3913-5p, hsa-miR-3937, hsa-miR-422a, hsa-miR-4284, hsa-miR-4446-5p, hsa-miR-4486, hsa-miR-4493, hsa-miR-4505, hsa-miR-4508, hsa-miR-450a-1-3p, hsa-miR-4514, hsa-miR-4645-5p, hsa-miR-4673, hsa-miR-4692, hsa-miR-4728-5p, hsa-miR-4755-3p,
hsa-miR-5009-5p, hsa-miR-510-3p, hsa-miR-574-3p, hsa-miR-5787, hsa-miR-590-5p, hsa-miR-605-3p, hsa-miR-6126, hsa-miR-615-3p, hsa-miR-619-3p, hsa-miR-631, hsa-miR-633, hsa-miR-6513-5p, hsa-miR-663a, hsa-miR-675-5p, hsa-miR-6779-5p, hsa-miR-6780a-5p, hsa-miR-6785-5p, hsa-miR-6788-5p, hsa-miR-6799-5p, hsa-miR-6808-5p, hsa-miR-6826-3p, hsa-miR-6832-3p, hsa-miR-6883-5p, hsa-miR-6893-5p, hsa-miR-7106-5p,
hsa-miR-744-5p, hsa-miR-7977, hsa-miR-8058, hsa-miR-887-5p, hsa-miR-93-5p, hsa-miR-940

microRNA set: negative regulation of macrophage cytokine production (GO:0010936)
